Disease: hypertensive retinopathy
Species: Rattus norvegicus
Database: Rat Genome Database disease ontology annotations
Description: Degenerative changes to the RETINA due to HYPERTENSION.
Identifier: DOID:11561
Synonyms: Hypertensive Retinopathies
Parent terms: is a hypertension; is a retinal disease
Evidence codes: ISO sequence orthology

Genes annotated directly (2):
- Sox17 (SRY-box transcription factor 17): treatment, ISO PMID:36200131
- Crp (C-reactive protein): ISO PMID:21091359
